# cardiac muscle myosin thick filament assembly (GO:0071690)

Organism: Danio rerio
Source: FishEnrichr library GO Biological Process GeneRIF Predicted zscore
Set type: genes predicted for the term from their co-expression with genes already linked to it

Genes (90):
actc2, actn2b, alcama, arxa, ascl1b, atp1a2a, atp2a1, cap2, cav1, cav3, cdh2, cdon, chrnd, col11a2, col18a1a, col2a1b, col4a5, col4a6, dmd, dtnba, efemp2a, egfl6, fgfr2, fras1, frem3,
gamt, hoxc9a, hoxd4a, hsp90aa1.1, hspb11, hspb7, inppl1a, isl2a, itgb1a, jam3b, ldb3a, lrrc39, macf1a, mdka, mef2ca, meis1b, meis3, mical2a, msrb3, mybpc1, mybpc2b, myf6, myh10, mylpfa, myo18aa,
myo18ab, myo1cb, neurog1, ngs, nme2b.2, nppa, nr2f1a, pdlim7, pgk1, plod1a, popdc1, popdc2, ppp2r3a, rapsn, rnf207b, rock2a, rpl22, rpl22l1, rpl36, rpl5a, sgca, slc6a9, slit3, smad1, smyd1a,
smyd1b, smyhc1, stac3, tmod4, tnnt2a, tnnt2c, tnnt3a, tpm4a, trim63a, unc45b, uqcrb, vclb, vdac2, vgll4b, zeb1b
